Gene list: acute-phase response
Species: Homo sapiens
Database: Harmonizome dataset GO Biological Process Annotations 2015
Description: An acute inflammatory response that involves non-antibody proteins whose concentrations in the plasma increase in response to infection or injury of homeothermic animals. (Gene Ontology, GO_0006953)
Link: http://amigo.geneontology.org/amigo/term/GO:0006953
Set type: biological process

Genes (40):
ASS1, UGT1A1, F8, SERPINF2, LBP, REG3G, SAA2, ITIH4, TSC2, F2, IL22, IL6R, INS, CEBPB, ORM1, IL1RN, ORM2, IL1A, APOL2, FN1, SAA4, MRGPRX1, AHSG, CRP, APCS,
HP, SIGIRR, STAT5B, IL1B, SAA1, STAT3, REG3A, SERPINA3, MBL2, SERPINA1, CEBPA, CD163, PTGER3, IL6, PLSCR1
